# endoderm

Organism: Homo sapiens
Source: Harmonizome dataset TISSUES Text-mining Tissue Protein Expression Evidence Scores
Set type: tissue
Association: protein-tissue associations from automated text-mining of biomedical literature
Measurement: association by text-mining

A germ layer lying remote from the surface of the embryo that gives rise to internal tissues such as gut. (BRENDA Tissue and Enzyme Source Ontology, BTO_0000800)

Genes (556):
SOX17, FOXA2, GATA4, GATA6, NANOG, MNX1, SHH, BMP4, GATA5, AFP, PTF1A, PINX1, CDX2, HHEX, GCM2, FOXH1, FOXA1, SOX2, CHRD, NEUROG3, FGF4, FOXM1, FGF10, FGF1, NOG,
WNT3A, FGF8, PAX9, TGFB1, FUT4, NKX2-1, HOXA3, PDX1, FN1, SOX1, HNF4A, FOXN1, MIXL1, ISL1, OTX2, EOMES, CDX1, NOTCH1, SMAD2, DAB2, FOXF1, HNF1B, BMP2, BARX1, ONECUT1,
FOXA3, INS, MESP1, PAX4, NKX2-2, HOXB1, ACVR1B, TBX1, RFX6, SFTPC, FOXD3, TBX5, NID1, POU5F1, GCG, SOX3, CDH1, PIM3, NES, FGF2, DKK1, GRAMD1A, CDC42SE1, KLF4, FOXRED1,
FOXI2, WNT2, TTR, PITX2, WNT3, QRSL1, ALPG, ALPL, ALPP, NKX6-3, FOXQ1, CER1, ALB, ONECUT3, STK40, RIPPLY3, NKX2-8, GRHL3, FGFR1, FGF3, LEFTY2, FOXF2, SFRP5, POU5F1B, HOXA1,
WNT11, SLC39A5, LEFTY1, DPPA3, NEUROD1, ZSCAN4, FOXP2, IHH, FOXI1, NKX2-6, CDX4, WNT6, PAX1, SMO, FRZB, RFTN2, LAMC1, NKX3-2, HESX1, LAMB1, NKX2-5, HLCS, PBXIP1, CDH2, HNF1A,
AEBP2, NODAL, MECOM, TBX3, SNX7, KLF10, TBX2, DLX5, CRIPTO, QNG1, DHX16, HOXA5, LHX1, EYA1, GATA2, HAND1, BDP1, PTCH1, EVL, MEF2C, FGF5, TBX4, FGFR2, SOX9, CYP26A1,
SMAD4, PWP2, LAMA1, CAMSAP2, CIBAR1, SRY, SLC39A4, MESP2, MFNG, FOXE1, DACT1, KRT18, ZFP42, FOXL1, CYP7A1, SFXN5, PROX1, WNT8A, NAP1L1, GLI1, OSR1, TBX10, ALDH1A2, FST, CDC42SE2,
SALL4, TEF, TGFB2, TMEM184A, FGFR4, HAND2, CNNM1, GSC, PDGFRA, ONECUT2, SNX13, NR5A2, ASCL2, UBR5, SLC38A6, GLB1, SIX1, WNT1, PLG, MIR10A, SFXN2, DAZL, FOXD4, TF, TAF1A,
BMP5, MOSPD2, SPNS2, LAMB2, ACTC1, SFXN3, PIM2, OSBPL7, LRP2, POFUT2, TAF1C, TGFBR2, HES3, NAALADL2, KRT8, SI, GRHL2, KDM6B, SPRY1, CNOT1, IRX3, HOXB3, FZD1, HOXD13, FOXJ1,
XPO7, RHOU, KDR, TGFB3, PAX6, BMP7, NKX6-1, SOX4, MYOD1, MSX1, DRAP1, SLAIN1, POFUT1, THBD, HOXA4, ELF5, FLRT1, FOXG1, NKX2-3, H3-3B, H3-3A, H2AZ1, DDX4, ZNF467, IGF2,
BMPR1A, POPDC1, FAM3B, TEAD1, YY1, FOXN2, SLC2A2, KLF5, RUNX1, CUBN, ECEL1, ZNF253, TAF3, SOX13, CELF3, HOXD12, PAX8, HS6ST3, EPHB3, KHDC3L, SCGB1A1, FERMT2, KDM8, ZFPM2, H1-0,
SFXN1, TNNT2, CREB3L1, SFRP2, PHLDA3, PBX4, CDK2AP2, AKTIP, FERMT1, WNT2B, EED, SEBOX, ESRP2, ZNF74, PLET1, RARB, NKX6-2, LMX1A, SPARC, SFTPB, MYL12B, YWHAE, GBX2, PAX2, IRX1,
H3-7, XPO4, PELO, UBR4, AMOT, HES4, CCNT2, GDF3, FOXC1, POU3F3, DES, CTNNB1, CPA1, RANBP17, NID2, P3H2, MYH6, HLX, NUMB, PPY, SST, LGALS7, RPL6, PTH, SSBP3,
ADAR, SLC1A4, C2CD4B, DSP, OSBPL3, S1PR2, UTF1, TBX20, FUCA1, FGF9, VCL, RPL23A, ZNF503, DLK1, PRCP, WNT8B, SFRP1, MYOCD, LGR5, ETS1, WTAP, FOXC2, ACVR1C, ZIC3, TBX6,
VEGFA, ATP4B, RARS1, ANKRD17, FZD8, RBP2, TCF12, GFAP, SCUBE3, LAMP2, CLDN6, DNMT3B, MAPKAP1, FZD5, EZH2, CLMP, GLI3, FGF7, USP36, OTOP1, NUAK2, PGK1, SLC7A3, HSBP1, GDF1,
TNRC6A, LRIG3, GLI2, ACVR2B, SIX3, FZD9, CD44, PTCH2, LIFR, BPTF, DLX6, LDB2, LHX3, NR2F1, CELF1, GSC2, AGR3, ZNF202, UACA, MYF5, RUNX3, RNF17, INHBA, DKK2, CHST15,
CCNB3, FGFR3, HOXB13, TG, GPHB5, FABP2, PARM1, CRB3, GATA3, CHAF1A, STAT3, HES1, FZD6, ZFP36, CBX2, HOXA13, CNBP, ATOH1, ITGA6, PDLIM4, EDAR, DACT2, NEU2, NAV3, TRIM33,
TWSG1, TBXT, SCUBE2, UBR2, METRN, GJA1, FZD7, CPS1, PLAT, LEF1, MYEF2, TCF4, DVL2, SRC, BMPR1B, SKIL, CPM, NDST1, CRB2, FURIN, PTHLH, WNT5A, HMX3, VGLL2, TAT,
MCAM, PDIA2, NOTUM, ITGB1, SMARCD3, FZD2, ISM1, TGIF2, HBZ, DCAF7, ENDOU, DCLK1, FCGRT, WLS, FTH1, EMB, CD9, IGF1, GMNN, TPM1, TIMM8A, DYNC1LI1, TLL1, OCM2, DPPA4,
FOXP4, HOXA2, OCM, DLX1, NOMO1, HOXA9, SLC7A2, GPI, KDM3A, CRABP1, CCT2, LIAS, GDF6, EPCAM, CYP26C1, TPT1, HS6ST2, AZU1, CFC1, DLX3, ID3, ENOX1, ASXL1, NR5A1, AXIN2,
ALX1, ADAMTS20, FOXB1, SERPINE2, TGFBR1, ANK1, CYP26B1, USP9Y, NECTIN1, H1-4, FSCN1, SUZ12, PAX3, FCGBP, LINC00207, SCUBE1, ACVR2A, FTL, PCDH8, NOVA1, TSC2, TET2, SOX6, JUN, HSPB8,
BTC, ETV4, NANOS1, ITGA5, CCNK, NCAM1, STX5, KREMEN1, ABCG2, GSK3B, ELAVL3, ISL2, DLL1, SRF, GCNT1, ISX, EPHA4, LZTS1, NPTX2, PCDH11Y, DOT1L, WNT7B, KRT86, UCN3, IYD,
CHURC1, GPHA2, MCM8, WT1, MEOX1, HOXD8
